Organism: Homo sapiens
Source: DisGeNET, all sources
Class: Neoplastic Process

Score below 0.1, mostly text-mined (8):
- APC (APC regulator of Wnt signaling pathway)
- ERBB2 (erb-b2 receptor tyrosine kinase 2)
- JAK2 (Janus kinase 2)
- KRAS (KRas proto-oncogene, GTPase)
- MDK (midkine)
- MSH2 (mutS homolog 2)
- MUTYH (mutY DNA glycosylase)
- PMS2 (PMS1 homolog 2, mismatch repair system component)

Disease: Duodenal Cancer
UMLS: C0541912
